Organism: Homo sapiens
Source: Alliance of Genome Resources disease annotations
Evidence codes: IAGP association of genotype and phenotype

Associated genes (1):
- CYP1B1 (cytochrome P450 family 1 subfamily B member 1): implicated, IAGP

Disease: anterior segment dysgenesis 6
An anterior segment dysgenesis that has material basis in compound heterozygous mutation in the CYP1B1 gene on chromosome 2p22.
Identifier: DOID:0080611
Synonyms: anterior segment dysgenesis 6, multiple subtypes; ASGD6
Parent terms: is a anterior segment dysgenesis
